LINC01111
Homo sapiens, Enrichr library lncHUB lncRNA Co-Expression

Set type: genes whose expression correlates most with the named gene across public RNA-seq samples
Resource: https://amp.pharm.mssm.edu/lnchub/

Genes (100):
- TGFA (transforming growth factor alpha)
- KANSL1L (KAT8 regulatory NSL complex subunit 1 like)
- RAB11FIP5 (RAB11 family interacting protein 5)
- TMEM140 (transmembrane protein 140)
- BCKDK (branched chain keto acid dehydrogenase kinase)
- PKHD1 (PKHD1 ciliary IPT domain containing fibrocystin/polyductin)
- RHOBTB1 (Rho related BTB domain containing 1)
- ANKRD33B (ankyrin repeat domain 33B)
- ITM2B (integral membrane protein 2B)
- GLS (glutaminase)
- SYNPO (synaptopodin)
- PRKAA2 (protein kinase AMP-activated catalytic subunit alpha 2)
- TNIP1 (TNFAIP3 interacting protein 1)
- RCBTB2 (RCC1 and BTB domain containing protein 2)
- SLC22A2 (solute carrier family 22 member 2)
- FBXO16 (F-box protein 16)
- PREPL (prolyl endopeptidase like)
- PLOD2 (procollagen-lysine,2-oxoglutarate 5-dioxygenase 2)
- BIVM (basic, immunoglobulin-like variable motif containing)
- ARHGAP29 (Rho GTPase activating protein 29)
- SOD2 (superoxide dismutase 2)
- NLGN1 (neuroligin 1)
- FOXJ3 (forkhead box J3)
- CCDC198 (coiled-coil domain containing 198)
- SLC15A4 (solute carrier family 15 member 4)
- EGLN3 (egl-9 family hypoxia inducible factor 3)
- PKD2 (polycystin 2, transient receptor potential cation channel)
- PDZK1IP1 (PDZK1 interacting protein 1)
- KBTBD11 (kelch repeat and BTB domain containing 11)
- SLC16A12 (solute carrier family 16 member 12)
- MAP3K7CL (MAP3K7 C-terminal like)
- HAVCR1 (hepatitis A virus cellular receptor 1)
- FAM149A (family with sequence similarity 149 member A)
- INSIG2 (insulin induced gene 2)
- LEPROT (leptin receptor overlapping transcript)
- PLEKHH2 (pleckstrin homology, MyTH4 and FERM domain containing H2)
- UGT2A3 (UDP glucuronosyltransferase family 2 member A3)
- HSD3B7 (hydroxy-delta-5-steroid dehydrogenase, 3 beta- and steroid delta-isomerase 7)
- POFUT4 (protein O-fucosyltransferase 4)
- ANGPTL4 (angiopoietin like 4)
- TNFAIP6 (TNF alpha induced protein 6)
- CRIM1 (cysteine rich transmembrane BMP regulator 1)
- BIVM-ERCC5 (BIVM-ERCC5 readthrough)
- CD70 (CD70 molecule)
- VCAM1 (vascular cell adhesion molecule 1)
- SLC16A4 (solute carrier family 16 member 4)
- RNLS (renalase, FAD dependent amine oxidase)
- COXFA4L2 (cytochrome c oxidase hypoxia associated subunit FA4L2)
- AGBL3 (AGBL carboxypeptidase 3)
- RNASET2 (ribonuclease T2)
- PFKFB3 (6-phosphofructo-2-kinase/fructose-2,6-biphosphatase 3)
- ZNF320 (zinc finger protein 320)
- ARHGAP24 (Rho GTPase activating protein 24)
- ZNF395 (zinc finger protein 395)
- GAL3ST1 (galactose-3-O-sulfotransferase 1)
- NRP1 (neuropilin 1)
- IGFBP7 (insulin like growth factor binding protein 7)
- SEC14L6 (SEC14 like lipid binding 6)
- ARHGEF28 (Rho guanine nucleotide exchange factor 28)
- SLC3A1 (solute carrier family 3 member 1)
- HNF1B (HNF1 homeobox B)
- BNIP3L (BCL2 interacting protein 3 like)
- IKBIP (IKBKB interacting protein)
- TLR3 (toll like receptor 3)
- BLOC1S5 (biogenesis of lysosomal organelles complex 1 subunit 5)
- CNDP2 (carnosine dipeptidase 2)
- PDE10A (phosphodiesterase 10A)
- HCFC1R1 (host cell factor C1 regulator 1)
- PPP2R3A (protein phosphatase 2 regulatory subunit B''alpha)
- ANXA4 (annexin A4)
- HPCAL1 (hippocalcin like 1)
- CYS1 (cystin 1)
- CREB5 (cAMP responsive element binding protein 5)
- NCEH1 (neutral cholesterol ester hydrolase 1)
- ALPK2 (alpha kinase 2)
- NOL3 (nucleolar protein 3)
- SLCO4C1 (solute carrier organic anion transporter family member 4C1)
- DAB2 (DAB adaptor protein 2)
- GALNT14 (polypeptide N-acetylgalactosaminyltransferase 14)
- TRABD2B (TraB domain containing 2B)
- C5orf15 (chromosome 5 open reading frame 15)
- SEMA5B (semaphorin 5B)
- POU3F3 (POU class 3 homeobox 3)
- FBXO17 (F-box protein 17)
- POGLUT2 (protein O-glucosyltransferase 2)
- CRYZ (crystallin zeta)
- GUCY1B1 (guanylate cyclase 1 soluble subunit beta 1)
- BICC1 (BicC family RNA binding protein 1)
- TNFRSF11B (TNF receptor superfamily member 11b)
- NNMT (nicotinamide N-methyltransferase)
- EPHA7 (EPH receptor A7)
- CYREN (cell cycle regulator of NHEJ)
- PTER (phosphotriesterase related)
- TSPAN12 (tetraspanin 12)
- PLEKHA2 (pleckstrin homology domain containing A2)
- AIF1L (allograft inflammatory factor 1 like)
- PFKP (phosphofructokinase, platelet)
- ANO6 (anoctamin 6)
- TM4SF18 (transmembrane 4 L six family member 18)
- CDH6 (cadherin 6)
